Relations of Homo sapiens DENND4A in MSigDB transcription factor motif sets, through Pathway Commons

DENND4A has its expression controlled by ATF2; CEBPA; CEBPB; FOXF2; FOXO4; HLF; IL10; LEF1; MEIS1; MYB; NFIL3; SOX5; SP1; TCF3; TGIF1; YY1; ZEB1.